Organism: Homo sapiens
Source: Harmonizome dataset COSMIC Cell Line Gene CNV Profiles
Set type: cell line
Association: gene-cell line associations by copy number variation of gene across cell lines
Measurement: copy number variation by microarray

High copy number (322):
KLHL23 PLK2 NDUFAF2 PHOSPHO2-KLHL23 HTR1A PHOSPHO2 GAPT CFAP210 SMIM15 RAB3C PPIG ERICH2 MECP2 GAB3 RENBP TLK1 SMIM9 LAGE3 SSB MYO3B IKBKG CTAG1B DNASE1L1 FAM50A GPR155
DKC1 SCRN3 IRAK1 NAA10 TMEM187 GAD1 UBR3 CYBRD1 SLC10A3 CTAG2 CIRSR OPN1LW SNORA36A MIR3202-2 MPP1 GORASP2 RAB39B GAP43 MIR718 MIR3202-1 SP5 SP3 SP9 PLXNA3 DCAF17
ATP6AP1 UBL4A ARHGAP4 RPL10 TAFAZZIN METTL5 ZSWIM6 TEX28 FAM223B VBP1 OLA1 SNORA56 METTL8 GDI1 HCFC1 OPN1MW DYNC1I2 PDK1 DLX1 RAPGEF4 ACTBL2 MAP3K20-AS1 METAP1D RAPGEF4-AS1 SLC25A12
CDCA7 HAT1 ITGA6 DLX2 MAP3K20 MIR4524A SNORA70 LIMD2 MIR4524B STRADA LOC729683 TEX2 KPNA2 ACE GH1 SNORD104 CSHL1 ABCA10 CCDC47 ICAM2 TACO1 CREB5 MIR3064 FTSJ3 KCNH6
ABCA9 DDX42 MILR1 MAP3K3 PSMC5 CSH2 CD79B SCN4A POLG2 DCAF7 SMARCD2 MIR5047 TCAM1P ABCA6 ABCA5 HOXA-AS3 RPS2P32 HOTTIP ABCA8 JAZF1-AS1 CACNG1 MALSU1 STK31 PECAM1 CACNG5
C17orf58 MIR4315-1 ELMO1 SEPTIN7 NFE2L3 SNORA38B CFAP144P1 LOC541472 AMPH FAM221A AMZ2P1 IL6 CACNG4 NUP42 MIR196B HYCC1 CCDC126 IGF2BP3 ANLN HERPUD2 TRA2A VPS41 HOXA4 HOXA1 PITPNC1
PSMD12 HNRNPA2B1 HOXA9 GNA13 DDX5 AOAH EEPD1 HOXA2 HOXA10-HOXA9 HOXA3 APOH HOXA7 HOXA6 MATCAP2 HOXA5 HOTAIRM1 HOXA11-AS GPNMB HOXA11 MIR1200 CEP95 KLHL7 HOXA13 AOAH-IT1 BPTF
CLK2P1 EVX1 NOL11 HOXA10 CBX3 TOMM7 SNORD93 BMPER LINC02860 SKAP2 PRKCA NPSR1 LOC401324 NPSR1-AS1 HELZ HIBADH TBX20 SMURF2 ARHGAP27P1 SNX10 DPY19L2P1 DPY19L1 RGS9 MIR634 PLEKHM1P1
POU6F2-AS1 KIAA0087 LOC441204 CYB561 CEP112 KANSL1 RALA LOC646999 MPLKIP TBC1D3P2 EFCAB3 POU6F2 YAE1 METTL2A TAX1BP1 KANSL1-AS1 CDK13 MRC2 TLK2 RP9P ITGB8 JAZF1 MARCHF10 KBTBD2 TMEM196
ZNRF2P1 MIR3146 MACC1 MACC1-AS1 MIR550A2 DPY19L1P2 POLR1F INTS2 MIR550B2 TANC2 MED13 TBX2 FERD3L TWIST1 TBX4 NACA2 LINC02875 BRIP1 PPM1D PRPS1L1 SNX13 CHCT1 APPBP2 HDAC9 USP32
BCAS3 COXFA4 PHF14 AHR ETV1 ARL4A AGR2 AGR3 SCIN TSPAN13 CRPPA MEOX2 TMEM106B VWDE ANKMY2 SOSTDC1 LRRC72 AGMO THSD7A DGKB ZDHHC11 LRP1B LSAMP MIR1184-3 H2AB3
TKTL1 F8A1 FLNA EMD MAP3K1 BRCC3 CLIC2 MIER3 TMLHE-AS1 SETD9 F8 FAM3A CMC4 FUNDC2 TMLHE MTCP1 G6PD SPRY3 VAMP7 ZBTB20 GPBP1 LINC00161 FAM20A GH2 ERN1
CSH1 MIR635 WIPI1 AMZ2 ARSG LOC440461 PRKAR1A LINC00674 SLC16A6 LRRC37A3 KLHL7-DT AXIN2 LINC00265 MIR548W NT5C3A RP9 DPY19L1P1 BBS9 FKBP9 AVL9 SNORD65 BZW2

Low copy number (26):
ARHGAP15, VIS1, ZEB2-AS1, PABPC1P2, KYNU, ZEB2, FIGN, TEX41, QTMAN, ACVR2A, LOC100144595, KCNH7, LOC100506124, TTC21B, GALNT13, SCN2A, SNORA70F, SCN9A, GRB14, SCN3A, GALNT3, CSRNP3, SLC38A11, SCN1A, COBLL1,
FFAR3

Set: SK-MES-1
